Organism: Homo sapiens
Source: SynGO expert annotations, shown on human orthologs

Genes annotated directly (4):
- ABHD17B (abhydrolase domain containing 17B, depalmitoylase): (Cultured neurons, RNAi / shRNA, Over-expression, Confocal, Western blot) PMID 27307232
- SLC6A17 (solute carrier family 6 member 17): (Non-neuronal tissue, Genetic transformation, Over-expression, Antibody, Wide-field fluorescence) PMID 19147495
- SLC6A7 (solute carrier family 6 member 7): (Intact tissue, none of the above, Radioimmunoassay) PMID 6286882; (Non-neuronal tissue, Over-expression, Antagonist / agonist, Radioimmunoassay) PMID 7651355
- SLC6A8 (solute carrier family 6 member 8): (Cultured neurons, Antagonist / agonist, radioisotope assay evidence, Transmembrane transport assay) PMID 20731764

Further genes annotated to more specific terms (104):
- RPL37 (ribosomal protein L37)
- EEF2K (eukaryotic elongation factor 2 kinase)
- EIF4EBP1 (eukaryotic translation initiation factor 4E binding protein 1)
- RPS23P1 (ribosomal protein S23 pseudogene 1)
- FBXO2 (F-box protein 2)
- RPS14 (ribosomal protein S14)
- RPLP0 (ribosomal protein lateral stalk subunit P0)
- RPL28 (ribosomal protein L28)
- RPL22 (ribosomal protein L22)
- RPL9 (ribosomal protein L9)
- FBXL20 (F-box and leucine rich repeat protein 20)
- RPL8 (ribosomal protein L8)
- PIN1 (peptidylprolyl cis/trans isomerase, NIMA-interacting 1)
- RPL29 (ribosomal protein L29)
- GAPDH (glyceraldehyde-3-phosphate dehydrogenase)
- USP8 (ubiquitin specific peptidase 8)
- RPS24 (ribosomal protein S24)
- RPL5 (ribosomal protein L5)
- MTOR (mechanistic target of rapamycin kinase)
- CAPN1 (calpain 1)
- RPS27A (ribosomal protein S27a)
- UBE2V1 (ubiquitin conjugating enzyme E2 V1)
- NEDD4L (NEDD4 like E3 ubiquitin protein ligase)
- RPS27 (ribosomal protein S27)
- CUL3 (cullin 3)
- RPS5 (ribosomal protein S5)
- RPL7 (ribosomal protein L7)
- UBE2N (ubiquitin conjugating enzyme E2 N)
- RPL10 (ribosomal protein L10)
- RNF216 (ring finger protein 216)
- RPS10 (ribosomal protein S10)
- RPL36 (ribosomal protein L36)
- RPL7A (ribosomal protein L7a)
- RPS28 (ribosomal protein S28)
- KLHL17 (kelch like family member 17)
- CPEB1 (cytoplasmic polyadenylation element binding protein 1)
- RPL12 (ribosomal protein L12)
- RPL15 (ribosomal protein L15)
- RPL32 (ribosomal protein L32)
- ELAVL4 (ELAV like RNA binding protein 4)
- RPL10A (ribosomal protein L10a)
- RPL4 (ribosomal protein L4)
- GAD2 (glutamate decarboxylase 2)
- EIF4E (eukaryotic translation initiation factor 4E)
- TENT2 (terminal nucleotidyltransferase 2)
- RPL36A (ribosomal protein L36a)
- EGLN1 (egl-9 family hypoxia inducible factor 1)
- PRKN (parkin RBR E3 ubiquitin protein ligase)
- NGDN (neuroguidin)
- EEF2 (eukaryotic translation elongation factor 2)
- RPL6 (ribosomal protein L6)
- VHL (von Hippel-Lindau tumor suppressor)
- RPL34 (ribosomal protein L34)
- RPL26 (ribosomal protein L26)
- RPL14 (ribosomal protein L14)
- RPS12 (ribosomal protein S12)
- RPLP2 (ribosomal protein lateral stalk subunit P2)
- EIF4A3 (eukaryotic translation initiation factor 4A3)
- SEPTIN3 (septin 3)
- PLEKHG5 (pleckstrin homology and RhoGEF domain containing G5)
- PSEN1 (presenilin 1)
- CBLB (Cbl proto-oncogene B)
- RPS13 (ribosomal protein S13)
- RPL24 (ribosomal protein L24)
- CPEB2 (cytoplasmic polyadenylation element binding protein 2)
- ADAM10 (ADAM metallopeptidase domain 10)
- UBA52 (ubiquitin A-52 residue ribosomal protein fusion product 1)
- RPL27A (ribosomal protein L27a)
- COMT (catechol-O-methyltransferase)
- PLK2 (polo like kinase 2)
- CAPN2 (calpain 2)
- RPS15A (ribosomal protein S15a)
- RPS16 (ribosomal protein S16)
- RAB26 (RAB26, member RAS oncogene family)
- RPL35 (ribosomal protein L35)
- RPL23A (ribosomal protein L23a)
- ACHE (acetylcholinesterase (Yt blood group))
- RPL35A (ribosomal protein L35a)
- ATG9A (autophagy related 9A)
- RPL37A (ribosomal protein L37a)
- RPL38 (ribosomal protein L38)
- RPL18 (ribosomal protein L18)
- RPS11 (ribosomal protein S11)
- CYFIP1 (cytoplasmic FMR1 interacting protein 1)
- CYLD (CYLD lysine 63 deubiquitinase)
- RPL27 (ribosomal protein L27)
- TRIM3 (tripartite motif containing 3)
- NEDD4 (NEDD4 E3 ubiquitin protein ligase)
- MDM2 (MDM2 proto-oncogene)
- TRAF6 (TNF receptor associated factor 6)
- MIB2 (MIB E3 ubiquitin protein ligase 2)
- PSEN2 (presenilin 2)
- GAD1 (glutamate decarboxylase 1)
- RPL23 (ribosomal protein L23)
- USP5 (ubiquitin specific peptidase 5)
- CDH1 (cadherin 1)
- RPS26 (ribosomal protein S26)
- RNF19A (ring finger protein 19A, RBR E3 ubiquitin protein ligase)
- FMR1 (fragile X messenger ribonucleoprotein 1)
- RPL17 (ribosomal protein L17)
- CNR1 (cannabinoid receptor 1)
- RPL13 (ribosomal protein L13)
- RPL13A (ribosomal protein L13a)
- RPL11 (ribosomal protein L11)

Synaptic term: metabolism
Parent terms: under process in the synapse
Child terms with annotated genes: ATP metabolic process in the presynapse (1); ATP metabolic process in the postsynapse (1); protein catabolic process, modulating synaptic transmission (1); regulation of protein catabolic process at synapse, modulating synaptic transmission (9); regulation of translation at synapse, modulating synaptic transmission (8); neurotransmitter catabolic process (2); protein catabolic process at synapse (25); neurotransmitter biosynthetic process (2); translation at synapse (56); RNA polyadenylation at postsynapse (1)
